mitotic spindle microtubule depolymerization
Sus scrofa, Gene Ontology annotations

The removal of tubulin heterodimers from one or both ends of a microtubule that is part of the mitotic spindle.

Identifier: GO:1990755
Synonyms: mitotic spindle microtubule depolymerisation
Parent terms: is a microtubule depolymerization
Aspect: biological process
Evidence codes: IEA electronic annotation

Genes annotated directly (1):
- CCSAP (centriole, cilia and spindle associated protein): involved in, IEA
